Phenotype: granuloma formation
Species: Danio rerio
Database: ZFIN single-gene phenotypes, by affected structure or process
Description: The formation of nodular inflammatory lesions, usually small or granular, firm, persistent, well-structured, and containing compactly grouped T lymphocytes and modified phagocytes such as epithelioid cells, giant cells, and other macrophages. Granuloma formation represents a chronic inflammatory response initiated by various infectious and noninfectious agents. The center of a granuloma consists of fused macrophages, which can become necrotic.
Identifier: GO:0002432
Parent terms: is a immune effector process; part of chronic inflammatory response
Aspect: biological process

Genes whose perturbation gives this phenotype (1):
- mmp9 (matrix metallopeptidase 9): (decreased occurrence) WT + MO2-mmp9 ZDB-PUB-091221-10
